cAMP response element binding protein binding
Mus musculus, Gene Ontology annotations

Binding to a cAMP response element binding protein (a CREB protein).

Identifier: GO:0008140
Synonyms: 3',5' cAMP response element binding protein binding; 3',5'-cAMP response element binding protein binding; adenosine 3',5'-cyclophosphate response element binding protein binding; CREB binding; cyclic AMP response element binding protein binding
Parent terms: is a DNA-binding transcription factor binding
Aspect: molecular function
Evidence codes: IBA biological aspect of ancestor; IDA direct assay; IEA electronic annotation; IMP mutant phenotype; IPI physical interaction; ISO sequence orthology; ISS sequence or structural similarity

Genes annotated directly (10):
- Atf2 (activating transcription factor 2): enables, IEA; ISO
- Atf4 (activating transcription factor 4): enables, IDA PMID:23624402
- Creb3 (cAMP responsive element binding protein 3): enables, ISO
- Crebbp (CREB binding protein): enables, IPI with Creb1 (has input Creb1) PMID:7913207; IPI with UniProtKB:P15337 PMID:9413984
- Crtc1 (CREB regulated transcription coactivator 1): enables, IEA; ISS; IBA; ISO
- Crtc2 (CREB regulated transcription coactivator 2): enables, IEA; IBA
- Crtc3 (CREB regulated transcription coactivator 3): enables, IEA; IBA
- Ddit3 (DNA-damage inducible transcript 3): enables, IDA PMID:23624402; IEA; ISO
- Icmt (isoprenylcysteine carboxyl methyltransferase): enables, IMP PMID:14966563
- Sik1 (salt inducible kinase 1): enables, IDA PMID:12200423
